maturity-onset diabetes of the young type 10
Danio rerio, Alliance of Genome Resources disease annotations

A maturity-onset diabetes of the young that has material basis in heterozygous mutation in the INS gene on chromosome 11p15.5.

Identifier: DOID:0111108
Synonyms: MODY10
Parent terms: is a maturity-onset diabetes of the young
Evidence codes: IEA electronic annotation

Associated genes (2):
- ins (preproinsulin): implicated via orthology, IEA based on INS (Hsa)
- insb (preproinsulin b): implicated via orthology, IEA based on INS (Hsa)
